# TG(14:1(9Z)/22:6(4Z,7Z,10Z,13Z,16Z,19Z)/22:5(4Z,7Z,10Z,13Z,16Z))

Organism: Homo sapiens
Source: Harmonizome dataset HMDB Metabolites of Enzymes
Set type: metabolite
Association: protein-metabolite associations by manual literature curation
Measurement: association by literature curation

Genes (34):
PNLIPRP1, LIPF, LIPC, CPT1A, LPL, CD36, CPT2, APOA1, MOGAT2, CPT1B, MGLL, PNLIPRP2, DGAT2, LIPG, DGAT1, MOGAT1, APOA4, MOGAT3, CETP, LIPA, CEL, PNLIP, APOE, APOA5, APOB,
PLB1, PNPLA4, LIPE, P4HB, CES1, PNPLA3, MTTP, APOC3, SLC27A1

Link: http://www.hmdb.ca/metabolites/HMDB48383
